# GATA6 (GATA binding protein 6) (part 4 of 4)

Organism: Homo sapiens
Source: TFLink, small- and large-scale evidence

Targets, continued:
SAP30BP, DOCK1, CAMSAP2, MBOAT4, RTN4, GABPB2, TM9SF4, FSIP2, PIAS3, RBM34, SLC6A12, CHKA, ARMC9, ANXA2R, ABHD17C, SLC30A9, DDX52, FANCL, TNFRSF9, RAD23A, KRTAP2-3, CISD1, DYNC1LI2, HAS1, TIA1,
PABIR1, SH2D3C, AVL9, KIF16B, IMPA2, RNF216, PPP4R2, NGEF, FOXK2, IGLV2-33, KIF15, ARMCX5, CTSH, MRPL41, CYP2U1, TAF15, FH, PROS1, CXCL12, ACTR3C, ZNF670, ZBTB12, TRIP10, PAX6, B9D1,
ZC3H13, TRIT1, ENO4, CCNB1, RPP25L, NAT1, PIANP, CAPN6, CTC1, COPS2, NAP1L1, GRM8, LCK, TDRD3, GPS2, GJA8, HSPA5, NME6, R3HDM2, KPNA4, DCHS2, SLC19A2, ARL2BP, ZNF75D, INTS6,
MYO1E, ZNF316, LRRC57, ATP1A4, APOB, RALB, TRIM5, KRT10-AS1, FKBP4, NAF1, CCDC107, THTPA, ISG20L2, SPTLC1, ZNF154, EXTL2, ARMC10, OGA, PACS1, SH3BP2, PTPRM, MED1, ZNF695, SRBD1, JMJD6,
H2AC18, USP46, ARHGAP25, IFIH1, COQ8B, ESRRG, IBA57, VEZT, TUBGCP6, BCL2L14, PEBP4, CSTF3, MTMR10, PWWP3A, NEK2, SLC27A4, GPATCH11, TSC2, TMEM158, TMSB10, CMAS, ARHGAP27, MDK, ERAS, PLBD1,
ZNF397, ACP6, DLGAP5, CHST7, ATP12A, INO80C, TFF2, CFAP90, HIVEP1, AVPR1B, DEGS2, NRAS, PSEN1, UPK2, KPTN, GOLT1A, S100A5, SEC23IP, SWSAP1, DPY19L3, SLC16A1, KLC1, RTKN2, RBM48, ABCF1,
ISCA1, ZCCHC4, SLC35E4, DLX4, PCBD1, SURF1, SEC61A1, COA5, ARK2N, DBN1, PRR15, KLF6, PPP1R12B, DDX41, PLA2R1, KANK3, TRIML1, SLCO1A2, GOLPH3, KLF13, TMEM256-PLSCR3, RNF41, PPARGC1A, RIC8A, FANCM,
MTMR11, NUP98, SSTR5, CENPF, HK1, FTSJ1, LETM2, FXYD3, ERCC4, NOL9, C12orf43, AADAT, HES2, ZYX, RABGGTB, ACSL1, PELI2, PON3, YWHAZ, RHOBTB3, TGFBR3, POF1B, KBTBD3, SEC11C, IGSF9B,
FKBP9, FNBP4, IRX5, SNRNP40, PTGS2, UBXN10, LSM11, IL5RA, ZNF638, DCANP1, SCN9A, BCAR1, KRTAP25-1, ANXA6, PRKAG2, PLXNA2, METTL26, CAPN10, PFN1, MTG1, CITED2, MSX1, SACK1H, TAF1D, WDR11,
TOE1, FANCE, MT-ND3, HUS1, RUSC1, GPR158, CATSPERE, NNMT, NIPA2, RTBDN, SRRD, USP34, DCC, PPP2R5E, TACC1, RLIM, TNFSF9, SLC37A3, ANKRD11, NAXD, HMGB1, MYNN, ANKLE2, STK35, CEP152,
SPATA18, LYPD1, SPRY4, KRT222, KITLG, EMC7, PRIM1, MEPE, GPATCH2L, MARF1, CALN1, TYW1B, PPIA, FOXJ2, ADH6, TMPRSS11E, SEC61B, SH3GLB1, NUCKS1, KLHL11, DLG3, AP2S1, TTC32, HNRNPH3, CCDC30,
NOL4L, IFT22, PPP1R9A, UCKL1, SLC66A3, RIGI, NECAB1, ATN1, ZSCAN5A, WNT11, SGPP2, RSPO4, LRR1, RLF, AKTIP, ENO2, RGL1, CSNK1A1, TRMU, ZNF576, C2orf81, ITGA2B, SSX5, FNDC4, CCNI,
PAK5, USF3, AGBL3, UBE2V2, MLKL, ARPIN, DUSP11, INTS7, TRA2A, CEP78, KATNBL1, CREBL2, DPPA2, USP45, MS4A14, LRRC45, TPX2, JAG1, NUAK2, ENC1, TRMT1L, CCDC12, ARHGEF3, TMEM237, GIMAP8,
YWHAH, ACOT6, PLS1, TMIGD2, PRKD2, RBM12B, GPC6, RNF208, PLK1, PPFIA3, ORC2, PHKB, C19orf12, PRKAB2, ETS2, TMEM208, ZNF485, MTREX, UBE2G2, DEF6, IQCB1, RBBP9, KATNA1, N4BP1, CPXM1,
KLF10, CEP170, XPR1, ZNF214, TMEM127, CDC34, FKBP1A, VCF1, RAB2B, RTKN, TSPYL6, CCDC82, AGMAT, APEH, CBFA2T2, MESP1, TLCD3A, ACAD11, IL17RA, DIPK1A, RAP1GDS1, UHRF2, MTRNR2L4, KAT2B, DENND1B,
ZNF599, XRCC2, CCN3, PDE3A, NEK3, ABCD3, ABHD10, LRPPRC, LUC7L, GSK3A, DOLK, SPP1, SEC22B, ZEB2, CHPF, PRSS35, TFAP2C, DSTN, PTCRA, HNRNPDL, USP12, PLEKHA3, FERD3L, FIZ1, MCM9,
CYB5D2, CLDN3, UBE2E2, TMEM243, HMMR, ZNF24, NAP1L5, NTAN1, ATAD2B, TNFAIP2, ADAP2, SFT2D3, FIMP1, CDC25C, APRT, EFCAB14, MESP2, TRBV6-4, PDHX, ZNF253, TEX264, RNF111, SCCPDH, TBCEL, CXXC4,
COL6A1, EFCAB11, FBXO3, JPT2, BMI1, SLC35E3, SLC4A9, RPL37A, DLL4, WHR1, CLIP1, MRPS30, OSBP2, SLC4A10, NBPF12, TUFT1, DNAJC19, FBLN1, GLIS1, GTF2E2, NLGN2, SNRNP35, KAT14, SIRT1, RAB39A,
RAD51AP2, DTHD1, HSD3B1, ADO, CXXC5, FGF1, SACK1E, POU5F1B, DDX39A, ARFGEF3, EID3, FRY, SLC4A11, PARP8, SERPINA3, PAPPA, USP44, ABCG2, ATP5F1B, ZBTB25, TAB2, PRSS38, MRPL18, ABCA4, OSGEP,
C1QTNF1, NCBP3, BMPER, SMARCE1, COPA, CDK7, RSAD2, DSC2, FERRY3, TAF1A, SLC36A4, RRM2B, OMA1, ASMTL, CORO1C, TNFRSF11B, KBTBD4, TXNDC16, PDZRN3, AMOTL1, ZMYM2, ZNF786, FAM151B, DDX20, ST3GAL4,
ADCK1, EPDR1, YBEY, BNIP1, ST8SIA4, AP3M2, MFSD2B, DHTKD1, NIT1, EEIG1, RPE, FAM216A, ACTMAP, IPO7, LIN54, GCLM, ODAD1, LGR5, FRMD4A, UQCRQ, PDE6D, CAPG, LANCL2, CPEB4, RBM23,
TBC1D22A, ENTPD6, TNPO2, USP35, CD274, FAR1, LDLRAP1, ABCB8, HSD17B7, CCDC142, ZNF431, POC1B, ALKBH3, PRRG4, PRRT1, KLHDC2, CHRNB4, TRIM23, DDX60L, VAV2, SCMH1, NKD1, WRNIP1, BRINP2, AQP10,
KPNA7, RPL11, AKAP3, ZSWIM7, ZNF630, CABLES1, TMEM102, HDHD3, ITIH5, CREB3, SPIB, STS, TPI1, DGKI, KLHL7, TRMT11, DET1, SLC2A8, SET, SYNGR2, CENPO, GNG3, NOVA1, ARPC4, GOSR1,
CDKN2B, TAP1, RANBP10, RARS2, G0S2, KRT72, MATN2, ZNF546, WDR26, SNX12, ERRFI1, ENSA, TTC3, GYS2, RWDD3, IL33R, ESAM, ANKRD26, ATP13A2, CLIC5, OR10C1, SLC27A1, FPGS, TGDS, LMX1B,
C1orf185, SMIM19, MT1F, PTGS1, LCA5L, SCAF1, MAN1B1, HDAC2, OR51M1, ZNF788P, TECPR1, MMP25, CEP95, GSC, GABBR2, NUP107, SLC41A3, DACT3, STON1, METTL2A, SBNO2, PRKD3, RGMA, DZIP1L, IRF7,
GMPR, TSNARE1, TYW5, ABR, CNDP2, CCNB1IP1, ALKBH7, TNFRSF10A, ZNF696, OGFRL1, STK11IP, SP6, CUTC, SEMA7A, PKD1L1, TMEM52B, STXBP4, MRPL49, ENY2, C10orf67, ZNF511, XRCC4, ZNF420, CTDSPL, NR1D1,
SHC2, AIFM2, MAST2, ALG5, H3C1, NKIRAS1, SMNDC1, KCNJ12, PPEF1, MRPS27, FBLN2, LZIC, TM6SF1, CCDC171, OR52N1, DCUN1D5, ASCL5, CUL4A, DAG1, ETV4, MRAS, KDELR3, CCDC88A, PLEKHG2, ABCA3,
GCNT1, PAWR, MORC3, RBM14, ACTN4, RGS22, PSMB1, PIMREG, COLGALT2, MTDH, TTC17, PDCD2, CCDC66, TLL2, RNF167, UTRN, ANKS6, CNPY3, ISG20, KHK, CDC42BPA, OSER1, SYT14, KRTAP10-3, PLEKHA6,
PPT2, TRAJ56, DNAJC14, DZANK1, LY75, IFI27L2, VGLL1, COMMD9, HSPA4, CBR1, SLC17A1, NTRK1, SDC2, LAMA3, YIPF5, TLCD3B, FAM78B, UTS2, RSRC1, C4BPB, CPHXL, HK2, MSH4, INKA1, NPY2R,
HELB, ATP6V0E2, GOT1, CMTM8, ADAT3, ZNF236, ELOVL1, JKAMP, NLE1, TIPE1, ALG8, FSTL3, SYNJ2BP-COX16, ADGRF4, FPR2, IGFL4, PRELID3A, NAALAD2, TRAJ20, TUBGCP2, P2RY1, PER2, ITGB3, CREB3L1, CPSF4L,
MATCAP2, ZKSCAN3, RAP2C, STK24, STK10, PAIP2B, SH2D1B, MST1, GADD45A, DPP10, NBL1, SUPT5H, NT5DC3, LRRC37A3, CCT6B, TXNL4B, NFX1, ATAD3A, ADAM9, FOXRED1, SURF4, NPEPPS, GSS, STEAP1, MOB3A,
CPOX, MIPOL1, LRP8, EIF2D, ATXN10, SMCHD1, DAGLB, SACK1D, FAM186A, PIK3IP1, OR5P3, SH2D4B, EFNA4, FBXO32, CDC42EP1, RIOK2, DOK1, RXYLT1, ACAT2, BMP2K, C8orf82, MAP2K3, RSPRY1, BROX, TAAR6,
UBE2M, RD3, TM2D2, SRRM1, ARMC8, TNRC6A, RBFOX2, ZNF488, NOM1, C3orf38, UBXN8, KLF4, TRAPPC3, ZSCAN26, IGHMBP2, LBX2, TBCE, TLCD2, GLI1, CR2, NME7, KPNA2, XRN1, CIMIP6, WDR55,
ITGB1, TOR1AIP2, MYO16, MITF, BDNF, MYCN, ORC3, SRRM5, PLEKHJ1, PPIB, TOGARAM1, OSTF1, ZNF114, ITK, GNB3, MSANTD2, ALKBH8, SNAPC4, SEC24A, RTL8A, GLRX5, SMLR1, PDK2, BCL11A, MFN1,
EIF2S3, FAM222B, PLEKHG1, TLN2, TMED1, CST3, ELMOD1, CPE, ELOVL4, SPTSSA, APOA1, SNX5, RPL10A, TUT4, ZNF609, ICE2, RUNDC1, H2AZ2, PHYH, FAM120A, ZDHHC6, CGAS, SDCBP, TOM1L2, SNRPD2,
LEAP2, CRHR2, COA8, ALOX15, ILDR1, TASOR, TTC9C, SMIM33, GLB1L, GJC3, SLC43A3, GINM1, ELOB, CCDC60, USP37, POLR3GL, NEK1, ELMOD2, CCDC117, VDAC2, ZNF428, COMMD5, NCOR1, CXCL1, FAM117A,
KCTD18, NOP2, CCDC33, RBBP8, POLR1F, SHMT1, NPR3, ADAMTS6, ZNF324B, HCAR1, ERC1, TMEM134, MYO10, SGF29, MED12L, TVP23A, PLD3, MANEAL, STXBP6, SAR1A, JAZF1, ALDH3B2, SMARCA2, PLXNC1, KCNK12,
GLG1, GK, RPS8, NEB, PTPN9, FAM3C, CADPS, DENND11, CTNNB1, CDC25A, GLDC, GCN1, ANTXR2, EOGT, FBXL8, USP33, SUV39H1, FOLH1, SERINC4, PRDM1, WFDC1, PSMB3, CISD2, HDHD2, HCN3,
MED8, FAR2, FAM229B, MYL6, AQP3, PSMG3, HARS2, WIZ, ZBTB40, COQ4, HIF1AN, LENG1, C2orf76, VPS51, CFDP1, TRAPPC14, KIFC1, NDRG3, KIF4A, MAML2, HSF2, MTMR4, KIF2C, RARG, GNG10,
ATP8B4, DENND4A, TNFAIP8, ULBP2, GLOD4, FAM221B, BAZ1A, KLHL12, ANKRD54, NCBP2, TCEA3, ATP6AP1L, TRERF1, TXK, EIF4G2, SCG2, GARRE1, CDKN1C, ZFYVE16, ARHGAP20, GPR78, ARB2A, EXOC4, MOCS1, ANKDD1B,
FNIP1, IGLV3-19, OLFML3, RRP1B, ING3, RUFY1, MOV10L1, SF3A1, DOT1L, CCNK, NEK6, ZSCAN21, DPAGT1, PTCH2, MT-CO3, C1orf74, NOL8, KIRREL3, STX16, MAT2B, RNF123, CSNK2B, DDX11, GPHN, ST8SIA6,
KLHDC10, MXD1, PEDS1-UBE2V1, PRRX1, HOXA3, DDAH2, CHRNA7, MEF2C, SLC35B1, SHFL, CEBPG, MB21D2, LGALS4, LATS2, RBMS2, EOLA2, UPF2, TESMIN, UQCC5, FAM120B, THG1L, NGRN, AAGAB, LPAR6, TCF19,
DOLPP1, EIF2B1, CKLF-CMTM1, RPRD2, CADM4, PUM3, PAN2, PLD2, TMED5, LSM1, CAND1, ZNF425, ZRANB2, RNF130, MTURN, CPLX1, ACSS1, PLXNB1, CFAP70, PGR, YIPF3, PNMA2, WWP1, SEPTIN6, TBX22,
TNIK, NXT2, TYRO3, ZFAND5, THAP4, GHRL, B3GAT3, SOX6, PTGES3, UFSP1, IL22RA2, MRTO4, ABCF2, GPATCH8, HSPA8, SNUPN, CEPT1, RPS13, ATXN7, KBTBD6, PCGF2, NRCAM, WDPCP, LPAR5, OR6T1,
CSPP1, SMDT1, RASGRF2, H2BC9, ERVK3-1, MRS2, PRAG1, RANBP2, BCAT1, MEAF6, HTR1E, BRD7, PRELID1, EPRS1, ENAH, PARD3, DDI2, SLC36A1, DLX2, IL17RB, PALD1, ORC4, HSD17B11, PSMD13, TOMM5,
NEK8, TMPRSS3, RRS1, HEPH, CDCA2, SLC2A4, SCN4B, NOL6, UQCC3, SEPHS1, MRPL46, ATP2A3, TPCN1, CES2, PBLD, KRTCAP2, METAP1D, SLC2A2, ELOVL7, DSN1, METAP1, TAF9, TIMD4, ADARB2, NUDT4,
PRKCH, FSIP1, FOXN4, COL14A1, N4BP2L2, NEIL3, NDUFB9, POC5, PAQR5, ADPGK, PTCD3, PDIA6, LRRC9, SULF1, ATG10, ZNF385B, DCLRE1A, AGO1, GARIN2, ZNF525, DENND5A, MAL2, DPM2, KLHL18, EPHB2,
ATP6V0A2, SPACA6, NOG, PCTP, C6orf136, TTC31, HPS6, CEP43, ACAP2, CD74, CLN8, WDR7, HTD2, LARP1B, APOBEC2, TERF2, SUDS3, ITM2B, EIF4A2, SEC31A, ANK1, TRIM50, MATCAP1, ACOT7, LRRC14,
HOPX, ZBTB35, IDH1, MRPS14, NEURL1B, TFRC, MAGEB3, RNGTT, LRRC75B, MTRNR2L1, DTNB, MANF, TMPO, MOGAT2, CELSR1, MCRIP1, SLC46A3, WDFY2, ELAC2, EXTL3, CDK5R1, POM121, SPATA13, B4GALNT1, TEX38,
SLC7A1, MYBPC1, SEPTIN4, STIM1, BAZ2B, MIS18A, GAK, CAPN14, DUS1L, PLAUR, CCNH, GAL3ST4, WDR18, EIF5A2, NSD1, IRF8, PXN, MRPS26, FBXL15, TMEM258, GTF2I, ACAD8, RAP1GAP2, CCDC57, KCNK1,
USP41P, MIDN, KDM5B, EEF1AKMT3, JOSD1, EIF3K, TNFRSF11A, RRP8, SP9, SEMA5B, LCE1B, MLANA, PAK1, HSH2D, DRC8, VPS72, PRKCA, GAPT, FGFR1, TRIM35, RAD1, PSMD3, USP6NL, PANK1, HPDL,
PIWIL4, BAG3, TXN, PZP, PHLDA2, PRKAR1B, IFT46, C11orf24, ZWILCH, SLC35C1, ZNF165, QARS1, TREX1, FUZ, SREBF2, ZNF23, TCAP, PLEKHG6, KLHDC9, DERA, MDGA1, G6PC3, RASA3, HEXB, ZNF410,
MCEE, ADIRF, RTN4RL2, C20orf96, APBB3, ADM, STX4, FBXO42, DEPP1, CHRM1, BIVM, PPM1J, PRSS27, BBS10, PRSS22, RPL36A-HNRNPH2, GTF2A2, TMEM44, PRRC2C, NOPCHAP1, PDCD5, TRMT9B, RYBP, SEC23A, RASSF3,
CLIP4, PTPN21, FNDC8, HERC1, CCNE1, ASAH2B, CXCL2, SMIM36, ZC2HC1C, SLC39A8, FBXW11, SLC9C1, CDC27, LRRC8D, EVA1C, NIFK, ANKRD39, TMEM200B, PDRG1, PTPRR, CABCOCO1, ZNF585A, MECP2, ATP5MC1, ARHGAP32,
ANKHD1-EIF4EBP3, ZNF665, PLEKHF2, CKLF, ZNF18, CIB2, PPM1H, BOP1, CDKN3, PLA2G15, CMC4, PTPRO, LIX1, CENPE, SSB, FEV, RUNX2, TPH2, POGLUT1, ESCO1, CHST13, H3-3A, MNS1, AURKB, NFKBID,
MBTPS1, SLC6A20, VPS26B, AKAP6, CTBS, PPP1R14B, USP32, GLI2, NEFM, GLRB, GZF1, TMEM254, UBXN2A, BMP10, PDLIM1, BMP8B, PROX1, CEP192, MAP3K4, ALG13, STAP1, SMCO4, ADH1B, SUGP1, PI4K2B,
PCK1, TRIP12, DUSP16, EDC4, COG2, NR3C2, ZNF230, MECR, ETV6, HOMEZ, SRSF4, DTL, SLC12A6, RERG, ANAPC11, ICA1L, DTWD2, PTPRT, CCN6, DCPH1, OSBPL6, ZBED6, GRB2, ATRN, RAVER2,
MAGOHB, DHX33, MCFD2, SLC25A51, WFDC2, GAL3ST3, IGFBP7, TUBD1, ACOT8, BATF3, TLE5, PLAC8, WARS2, HNRNPK, NKAIN2, KIF18A, EIF3E, CLIC4, GRIPAP1, C17orf75, FANCI, PRR11, CENPQ, IER2, ACSS2,
SLC16A12, CYP8B1, KCTD2, AATF, MPI, PRMT1, INSM2, NEUROG3, RPL17-C18orf32, CDH26, CNR1, ANKRD46, PAX8, KLF2, SORBS1, ZNF177, SAPCD2, BIVM-ERCC5, BUB1B, POU2AF1, NCKAP1L, ANO9, SERHL2, CLDN23, TOB1,
KIF14, HMGCR, SLC39A1, PIGH, CYREN, FYRD1, DEFA6, KCNC3, GEMIN4, SLC2A1, CYP1A1, C6orf89, LZTS2, MROH8, RIPK4, PRP4K, WDR93, GLI3, DSTYK, ZBTB10, SYSRN, CAP1, TTC16, KCNN4, BBS9,
SMG6, RIN2, SLC20A2, PTCD2, PRLH, DDX21, SNRPE, KCTD1, ANKRD31, ERLIN2, MAPRE2, CEP170B, ETNK2, ZNHIT2, DECR2, EEF1G, OXCT1, MAU2, PRDX4, RBMS1, UBE2Q2, SYNGAP1, TYMS, ELAVL2, MTFR2,
MYL10, TICAM2, SEPTIN10, MMP27, MACO1, LTV1, HES7, CDCA4, PDGFRA, NDST1, EIF3H, ARRDC4, TIMCC, ZNF761, ADAMTS13, ABLIM3, MT-ND1, SERTAD2, SOCS1, CCL2, ERCC8, TRMT2A, LGMN, ELAVL3, VPS16,
SGK1, RIMKLB, CDKN2C, P4HA1, SLC25A28, UBAC2, SPMIP6, ARHGEF28, BEND4, ABHD3, MBD3, SLC9A2, KDSR, ARHGAP40, TBC1D12, NEXN, BRD9, CBLL1, CNP, VTA1, BCO2, ABT1, NFIB, LRRC23, HEXIM2,
LRRC36, SLC12A1, CDCA5, CYP26B1, TRIQK, SOCS7, REXO5, UBN1, ATG101, NEURL4, POU2F3, TMEM97, C1orf87, SF3B4, ASAH1, LRRC42, FAN1, RPS6KB2, DUSP19, PLEKHB2, EIF2AK4, MEX3A, SH3BP1, SYNPR, CNTROB,
TMEM161B, RAPGEF3, FIBCD1, SPOCK1, IRGQ, ME2, WDR38, TUBB2B, DENND4B, SLC49A4, PPDPFL, FRMD8, KEL, GPSM3, CAPN7, PABIR3, TMEM74B, ZNF593, CSRNP2, NALF1, ASB3, LZTR1, RPS28, SEPTIN9, SLN,
CALHM4, UVSSA, ZBTB4, CEACAM21, CTBP2, ELP4, FAM81A, FLCN, CKS2, ZNF568, WWP2, UBASH3B, SLC30A7, OIT3, EIF4B, UBALD1, EHHADH, PFKFB1, TECR, ANKRD52, KCTD7, ERGIC3, SEPTIN8, DHPS, DNTTIP2,
C5orf46, NHP2, NSUN3, SF3A2, TANGO6, GMPPA, RELL2, KCNJ2, SPATA2L, NECAP1, CPED1, CFAP221, IL12RB2, LLGL1, KLRG2, CDK17, CNN1, GDF1, KDM2A, EEA1, ZNF470, TST, MPZL1, IKBIP, RGS5,
FANCB, CDX2, DXO, EHD4, C1orf56, LAMC1, FTH1, ABCB10, PPIC, METTL4, IER5, UBE3D, TTLL11, EIF2AK1, YWHAG, FUCA2, MRPL19, MADCAM1, BRCA1, ECE2, WRAP53, USF1, BTK, ITGAM, ZNF629,
E2F3, PHF10, DMKN, FBXL6, SERPINI1, LGI3, FXYD6, DFFA, LDB3, C6orf120, RUBCNL, ZSCAN10, TBC1D2, RBM45, GRPEL2, CEP44, EPAS1, MDM2, PEX39, SLC15A4, TTLL3, NRN1, GPD1, ZNF30, KATNAL1,
RANBP1, TUBA4A, SF3B5, METTL2B, PLA2G4B, MAP4K3, DDX55, CYB5D1, RASD1, KRTAP3-1, PAN3, HMGB2, CHPF2, LMNTD1, SEPSECS, LSM14A, ZBTB8A, PRPF19, EGLN3, KLF7, XKR9, SPAG4, CSNK1G3, TAB3, NBN,
TMEM269, TRABD2B, WDR81, TOP3B, CLDN12, YME1L1, RPS16, RNF113A, TRAJ59, ATP2B4, SRSF2, AKR1B1, LACTB2, PREX1, USF2, SLC9C2, TSPYL2, TRMT61A, RAD51C, NTN4, PKNOX2, ANP32B, DCUN1D2, SFTPB, SCN3B,
EIF4A1, CDK5RAP1, RPL7L1, ZNF740, NOL11, PPFIA1, ADISSP, AXDND1, ROCK1, VMO1, NUP155, HAX1, NXPE1, MTUS1, CUL4B, SRP68, SDC1, ABHD17B, FAM234A, GRPEL1, PLD6, HEATR5B, PKDCC, SETD2, KIAA1614,
DCAF1, MANEA, PPP2R5D, DCAF7, NR3C1, CFAP74, RAI14, SFRP1, FAF2, SLC2A14, PDS5A, ARL15, NFATC3, PHACTR4, EHF, DEPTOR, FRAT1, LTAP1, CYSRT1, RBBP6, ASCC1, IFTAP, MS4A6A, DDX17, DNAAF3,
SLC61A1, TAS1R2, ZNF616, NRG2, KIF20A, ABCA2, FADD, CD46, SOSTDC1, CXCL3, TNKS2, NRDE2, EXOC7, ALAD, ITSN1, LRRC25, TAF9B, EIF2B2, EMC3, HAS3, ZNF17, CENPS-CORT, GLRA3, LHFPL1, EFNA5,
ZNF766, NISCH, CLCN3, VPS13D, SLC6A9, TNNI3, DUSP4, ZNF737, PKP4, NENF, CYP2C18, CUL7, ZBED3, EPS8L3, APOLD1, APOH, CFAP418, CLCA1, ZNF641, LORICRIN, AK2, ZNF117, SIDT1, SCRN2, SYMPK,
ZFP2, C2CD2, CBR3, PGP, MRGBP, TNRC6B, PRR15L, NANP, TOM1L1, ZNF484, RHOT2, SH3RF3, ZFP37, C1orf53, ARL4A, KIAA1217, DRAP1, PRPF40A, MAMLD1, ZNF625, DBR1, MBD2, SH3TC2, GALNT12, PABIR2,
CATSPERD, RPS7, TMEM41A, DENND4C, NEDD1, MAPKAP1, NAA15, TADA3, CYP2C8, URGCP-MRPS24, RNF139, GGA1, TSEN34, PENK, PALS1, AVPI1, ASPG, LRRC8B, DLL3, MARK4, UPB1, PNPO, TRAJ48, PHYKPL, MBIP,
BCAR3, KANSL2, ITGB3BP, ZNF736, NR5A2, SLC11A2, CENATAC, RGS2, ZNF563, SPA17, BBS4, BAG5, AMOT, FOXRED2, GRAMD2B, PROSER2, CD302, FRAT2, WDR45, SLC12A8, ZNF430, NBPF19, RGCC, GCLC, PDSS1,
TM4SF1, SNX27, MAGIX, HINT2, RUNX1T1, MRPL44, MATN1, COMMD8, NFKBIA, KLHDC7B, GLA, RFC3, SLC35F3, SLC22A5, JADE3, PSMD1, WSCD2, NIN, BRAF, SLC10A7, SPRYD3, RSAD1, CCDC63, EGFR, CADM1,
SURF6, UBL4A, DNAJB6, OOSP2, CCDC38, MPP2, THUMPD1, WDTC1, CCDC78, OTX2, AMFR, PSMB8, ACTR6, PSMC5, TRAJ3, WWC2, SCYL1, IPMK, ITPRID1, CDC42SE1, PRR4, DEGS1, MEMO1, NUTF2, SAMM50,
TMTC3, GOLGA1, GASK1B, DLST, EXOC2, ZFR, TNFRSF6B, KHDC4, KIF23, NELFA, SPEF2, TSPYL1, DGUOK, QNG1, KIF12, ANKRD9, MTA2, ANXA2, DNMT3B, PTRH1, BICRAL, NAV2, NDC80, RAB26, LCN2,
THAP12, HAUS2, TMEM183A, WHAMM, SAP130, ERG28, RHBG, GCK, CTNS, VWA5B1, LRRC4B, BPIFC, ARID5A, LURAP1L, JMJD8, MED31, SNRPF, PTPN18, TRMT61B, TBC1D10A, PMAIP1, CRLS1, MICALL2, GALNT6, TIMM17B,
ZNF644, LSS, PAFAH2, SLC45A3, MCM3, CIAPIN1, USP16, ALDH3A1, MYOT, PANK3, ZNF107, SRSF6, CALCB, RIOK1, SAP30, CBLL2, RHOH, HSBP1, STT3B, MEA1, RTEL1, DLK2, UNC13A, SEPTIN2, SULT2B1,
TBC1D24, IP6K2, PIP4K2B, CAGE1, AEN, REST, PCYOX1L, PLA2G2E, C5orf47, HMBOX1, H2BC12, NT5DC1, GRHL3, PRR3, SLC23A2, ESYT1, ECT2, CHN1, STX1B, MIMS1, ZBED5, ANKRD40CL, DECR1, SLU7, ZKSCAN4,
PRR36, TRUB2, RELA, DYNC1I2, ITPRIPL2, RHOC, FAXDC2, DTX3L, MZT2A, TMEM169, ZFHX4, DCTD, GNPTAB, SH3RF1, MTERF4, TAS2R14, HSPA1B, FKBP8, YY1AP1, ZNF816, TMEM59, MRPL58, FAM43A, CYTH1, ELL,
EXOSC8, RMP64, CNIH2, PRSS12, KCNE3, CHCT1, MKRN2OS, CEP290, SLC35G6, SESN2, ASAP3, TRBV30, TRPS1, POMT1, MED13, TLR4, TYSND1, RHCE, SPAG5, HARBI1, ARHGAP12, WHRN, INTS13, SPIDR, COX5A,
SLPI, EIF3F, FCHSD1, AP5Z1, TRAPPC6B, METTL21A, ZFP30, KMT2E, TM4SF4, CERS5, AGR2, PIM2, TCF4, HOXC10, DCXR, FAM221A, LRP6, CLASP1, SUSD6, HLCS, N4BP3, GPC5, CDC5L, SAMD11, RABGAP1,
METTL18, ABHD16A, AZIN2, IGLV1-36, TIGD2, NPM1, IL18, LPCAT1, SKA1, CPNE8, TTYH3, CHMP3, CIMIP2C, TBL1X, CNTN1, ZNHIT3, HPS4, ZNF500, YAF2, METTL17, SPACDR, R3HCC1L, PVR, MAP2, ZNF587B,
ZNF280D, HRG, IFT54, GNL3, DEK, CIAO3, HNMT, NHS, GTPBP2, SEMA6B, FAM120AOS, SZT2, RNF157, CALB1, FOXC1, CNOT6L, FBF1, C6orf47, PIH1D1, DCTN5, TGFBI, ZNF501, LMO4, CYP20A1, GRAMD1A,
TFF3, MYO18A, LYPLAL1, PARD6A, CYBRD1, GOLM1, SGO1, SMIM12, MCUR1, FERMT1, CLDN15, NRGN, WDHD1, RSL1D1, NAA35, ANHX, ZNF691, DNMT1, POC1B-GALNT4, IDS, PXK, GLUD1, ZDHHC17, ARCN1, IGLV7-46,
SQSTM1, TBC1D31, CDK12, ACSM3, ZNF628, VAMP8, NFKBIB, TAB1, MRPL43, EXOSC10, OSCAR, CYCS, EYA3, ARL6IP6, GALM, ZNF718, IL7R, GPD1L, PI3, TCF7, CENPW, SNX8, FHIP2B, RB1, DROSHA,
BRCC3, CUTA, C1orf52, CAAP1, LDLRAD3, LTBP2, UBLCP1, C19orf33, TRAPPC8, CDH10, ASRGL1, WDR41, WDR77, FBH1, TMEM120B, MCMBP, SOCS2, STRADB, GARNL3, PNLIPRP2, ZNF765, SEMG2, RASAL2, HAUS3, FITM1,
SRP19, LYPD5, ZWINT, GGPS1, OXSR1, KRT23, ATRIP, CIAO2B, CLTA, SPINK4, HSCB, UQCRH, ANKS1A, REP15, BACH2, UFSP2, SMARCA4, ATAT1, TBC1D8, KDF1, MTSS1, KLHDC4, MRPS9, STARD3, MTMR2,
NOX1, MC2R, OCEL1, MTERF2, RILP, RNF31, KIAA2012, AGBL1, VWA3A, ALAS1, NPC1L1, CHMP5, GIT2, CENPK, COMMD1, FLT3LG, DOCK7, TRIM22, KCNQ1, ECHDC1, MARK3, CIP2A, ALG10B, TOR2A, ABTB3,
SPESP1, ZNF286A, PECR, ABRAXAS2, TEF, HNRNPUL1, SOWAHD, SP5, PEX2, FKBP15, NTAQ1, EZR, P4HA3, LHX9, MVK, CA8, EGFLAM, CFAP95, H2BC26, CLK2, CMC1, TDP1, AMDHD1, CCT3, ZDHHC20,
LAD1, H1-4, GAP43, IFI27, PPP1R1B, H2BC5, CYP4F3, DDX51, HYPK, RHBDD1, MEX3B, GTF3C6, ZNF551, SNX19, CLCNKB, NPRL2, SNX9, LSR, ST13, MCM7, SLC25A21, C14orf39, ZDHHC5, ZFP3, FADS1,
VGLL4, ATG9A, TAF1C, ACBD3, TPD52, XRN2, RGS20, RPL19, NUP205, METTL27, ZBBX, DPH5, SLC27A6, TK1, SERTAD3, RIN1, RSRP1, PRUNE1, MYADM, TMEM234, DBX2, ART4, MIR9-1HG, WDR13, ABHD12B,
PAX5, SENP7, FOSB, SLC33A1, TRIM25, BTBD8, DNAJC25-GNG10, EVX1, EBF4, GYS1, CRACD, HNF1A, SERP1, UCP2, CD53, DNAAF10, CREB3L3, CERS4, SPDEF, OGT, TSPAN3, AKT2, WLS, CA11, FYTTD1,
UPP2, DDR1, VWA1, DLGAP4, DIAPH2, HNF4A, DOCK5, PHF21A, LPGAT1, CCNB3, POLR2C, FOXK1, ANKMY2, SLC6A15, FBXL18, ZNF140, VPS11, NDUFA10, MN1, ZSCAN23, MYL11, SLC27A5, C7orf25, PFN4, GSTM4,
TMEM210, FBXW7, TEX12, RAMP3, CPT1B, PRKCD, SLC39A11, SHLD1, AIG1, GHR, CEMIP, L3MBTL1, WWTR1, TMEM50A, SLC16A6, PAX4, CTSC, DARS2, THRAP3, PEMT, TMEM82, LRBA, ACSF2, ERBB2, BTNL9,
SARS1, ZNF382, TSPO2, NDUFS2, SI, ZNF585B, MCOLN1, IL15RA, UCHL5, ZNF91, LIG4, NFE2L1, SLTM, LRWD1, MYBL2, FAM91A1, TMCO4, C22orf23, SEC24C, BARD1, UBE2L6, NFXL1, ABCE1, MTFR1, ZNF212,
EPB41L4A, SGCZ, FAM241B, IQSEC2, RCCD1, ZNF268, PTP4A1, SNAPIN, CEND1, MTMR8, MFSD6L, GCFC2, YAP1, THAP7, SEH1L, ZBTB11, TENT4B, SAMD14, CHMP1A, OTX1, UCHL3, COLEC10, ANKRD50, MRPS15, DDB1,
HNRNPUL2, PPP1R9B, ZMYM6, RFLNB, RNASE4, IGF2BP3, GON7, PSPC1, GPATCH2, PCF11, MRPS16, EPG5, ST20, BOLA1, STARD13, TMEM120A, MAB21L2, BRDT, EML2, CYB561D1, C3, STAT5B, CDR2L, DDX5, KLF8,
TMEM231, ERGIC2, KIAA0319, ZKSCAN5, RNF103, CYP4F11, BRCA2, KIAA1328, PRKCQ, ADPRHL1, ZNRF1, ATP5F1A, JMJD7, CT55, SLC1A5, SLC7A7, EMC6, TWNK, ZNF558, EPPK1, PLEKHN1, CDC42EP4, POLQ, PRDX3, MAEA,
FKBP2, TP53BP2, RPRML, MCCC2, FGD3, ETFB, ACKR3, WNK4, CFAP36, USP22, SAXO5, GPCPD1, MISFA, POLR3G, CPSF4, PROKR1, MMUT, PIP5K1B, ZNF843, HSD11B1L, SLC35F6, UBTD2, PRNP, CAPN2, FAM219A,
MFSD11, VPS18, RAB3GAP2, HBD, SLC39A13, MICOS10-NBL1, RALA, PPP1R15A, EEF2KMT, FAM187B, OGFOD2, KIF9, CIZ1, TMEM116, POU6F2, SELENOT, BORCS7, RPTOR, U2AF2, DNAH14, LRRC26, CAPZA1, NEURL1, TSPAN1, POLL,
RTP4, PAXX, ZNF782, IL7, RBM39, NES, KLK13, CLVS2, WEE1, ECI2, GABPA, GALNT16, NPTN, IFT122, CCNT1, WRAP73, SCRN1, SHPK, ZNF143, MGAT4B, CERK, SPAG16, GFPT2, CCDC167, BBC3,
OR6K6, MTHFSD, MAP2K2, CD300LG, RBM18, NTHL1, ZFAND3, MUC7, CCPG1, DSCC1, ARHGAP28, FGF19, NDUFS1, TTC22, SP3, CDRT4, HNRNPR, ABCG4, TMCC2, ZNF575, MINDY1, ANKRD13D, DDX19B, TRAV9-2, PTPRD,
TMEM245, GSDME, SRSF1, CASK, SNX15, STN1, DAO, PCK2, RPN2, CALCOCO1, ADHFE1, CERKL, DTWD1, SLC52A3, PRRT3, PPP4C, FGD4, HMGCL, CCN2, ZNF541, SMYD4, NBEAL2, CHD3, FBXO22, FAM50A,
ARL6IP1, ATP2B1, MRFAP1, LRRC49, CILP, CFAP299, WNT3, HSD17B4, AARS1, GORAB, COPB1, PPME1, DBT, TMEM167B, TMEM117, PHF3, HSDL1, GNPDA1, ETFBKMT, MRPL13, ANXA1, TSGA10, C4orf46, MRPL35, CIPC,
UROC1, DARS1, RFFL, DAB1, SLC16A10, HINT3, TMC6, SHROOM3, ZER1, MAK, TRIM31, LMAN1L, HDGFL3, NID2, HSPBP1, OOSP4B, EEF1AKMT4, LYL1, RPL9, LRIG1, SP4, TIPARP, COMMD4, C12orf60, RNF152,
NPHS1, MT-CO1, ZDHHC13, ZNF622, MLLT6, MACROD1, CDKL5, NUDC, SSR2, RPL7, GPLD1, LMNA, ATP5MJ, CFAP43, PSRC1, BLOC1S5-TXNDC5, ZNF606, TPGS1, TMOD1, ITM2C, FOXJ1, RBPMS, KIF3B, SH3BGR, KLHL28,
PRR5L, GALNT2, VMP1, WFS1, DALRD3, PSMD14, ORMDL2, ABHD2, SIPA1L3, GNA12, SLC30A1, RAMAC, ZFAND6, SFN, RPAP3, ETS1, MLPH, ANKRD2, CYP27B1, ZMYND19, MBOAT7, OR8D4, PDCD6, HACD3, GOLGA3,
C11orf91, KDM5A, TBKBP1, SEMA3E, B4GALT5, PGAP3, E2F6, PCDH15, NCOA1, ISL1, GOLIM4, TAS2R1, CCBE1, CHRNB2, MED19, TBXAS1, RPS20, NT5C, SCG5, WIPF1, FTSJ3, CTNND2, PIP5K1A, ASXL2, ING2,
SACK1B, S100A11, WDR31, SCUBE2, ATP8B3, ZBTB16, TMEM126A, NR4A1, ATP6V1G3, MYLK, FSCN3, NDOR1, SSBP4, SYT17, FGF17, EBAG9, CD320, ENKUR, CEP83, NECTIN2, PQBP1, MRPL4, ZNF106, TRIM6-TRIM34, MED22,
DSP, PIR, NAALADL1, MED28, TAOK3, CENPT, SCAF8, MTTP, MRPS21, AMPD3, CHST12, GADD45GIP1, SLC29A3, FOXD1, POT1, IFT172, PANO1, KIF20B, GREB1, CDC40, TAC4, XPNPEP1, GSG1, SNRPD3, FLII,
NXNL2, IZUMO1, NCOR2, ANAPC5, INSIG1, EPM2A, MACC1, KAT6B, TMEM41B, GOLGA4, APOL3, ZBED11, MTBP, TNFRSF14, MYOZ3, RNF7, PPP1R18, SRGAP2, PILRB, EIF6, CAD, MC5R, CALM1, PKIG, CEP104,
STK33, SLC7A2, CFAP20, STOML3, MTNR1A, FBXO44, CYTH3, CBR4, BRINP3, DNAJC30, CENPV, ACAP3, PABPC1, IQCN, SPATA1, LIN7B, ELL3, THAP11, GPATCH4, SLFN12L, GCH1, TEX261, SCAMP5, QTRT1, ITGB4,
SLC39A14, HES4, SEC63, KMT5C, NANOS3, MKRN3, RRH, MCTP1, NCKAP5L, GUSB, OTUB2, EIF3M, RAD9A, DIPK2B, KDM4B, HOXA4, RPL30, C19orf25, ATPAF2, ADGRG6, OPALIN, CHD8, PTK2B, NAXE, HSPA4L,
COXFA4L3, ROBO3, DNASE1L2, PCNX2, RFT1, PPIL1, APAF1, DGKH, FBXO11, RAB5B, ARGLU1, COL12A1, RTN4R, ZFP36L1, LDHC, EFCAB13, OLA1, SLC1A3, WDR3, RAPGEF2, KDM5C, NUP54, USP38, SNAP23, HOXB9,
ZNF544, ATG4D, TBC1D4, ATP6V1G2, PRKACA, MXI1, ZFP36, MADD, NRXN2, FAAH2, CLOCK, DMXL1, PDGFC, PDSS2, RGS7, INIP, TRGV10, FAM24B, GYG2, LRIG2, TDP2, LYPLA1, SLC24A1, CLNK, SIX1,
ARSD, LARS1, ELOVL5, NODAL, KDM2B, MMP20, BUD23, SEMA4B, EIF3D, PMEL, SLC37A2, PIK3C2B, GATM, NTNG2, STX19, NYAP1, PPWD1, RTL1, CHEK1, FAM167A, KRABD3, INAFM2, PDE4D, PPP1R3E, RNF19B,
RAD54L, VARS1, FRMD6, LASP1, HOATZ, NOA1, HACD2, SLC7A5, CFAP68, CHLSN, SHE, ACTN1, MYO1C, ANKRA2, NUDT16, DCLRE1C, APIP, DEFB1, KMT2D, MRNIP, EEF1A1, CRIP2, STK36, SLC26A2, SGMS1,
STK38L, SALL4, TLCD5, ANAPC15, HAS2, THAP1, FAM89A, MEIS2, POLD1, ABLIM1, TAF12, PLCXD3, RPS27L, LNPK, RAI1, SENP1, CFL1, CCDC141, PCYT1B, SVIP, SAAL1, NME1, ZNF805, ETFDH, HSPA1L,
AIP, DPY19L1, TMX4, TANC1, TSEN54, YIF1B, ROM1, B3GALT6, ZNF197, KLHDC1, C2orf80, KARS1, GPX1, SERPIND1, LRRC32, IFT27, PRPF3, RTEL1-TNFRSF6B, SERTAD1, PIEZO2, SIRAL2, ZNF688, TRAFD1, REG1B, TDRD7,
SLC25A20, LSM14B, SLC25A44, RABL3, EPC1, C6orf62, THAP10, SATB1, MYBL1, SYNGR1, CEP126, PEX3, SHF, RNF115, PAX2, ANGPT2, PSMC3, TRIB2, DLG5, CDH13, CBLC, LDAF1, KRT3, CSTF2T, RNF138,
RTL9, GAB1, BFAR, ZNF860, ABCC12, METTL1, ZBTB26, FZD6, ALDH3A2, COTL1, PABPC1L, SPOCK3, HOXC6, VCAM1, IRS2, FADS3, SASH1, CCNY, MCM3AP, CEP128, CHCHD4, NONO, OASL, SLC51A, CYB5R4,
EBF2, B3GALT2, GCA, KCNH3, PROM1, PTPRH, COL25A1, TKFC, ORC1, TTC39C, GDF5, F12, MIOX, CEP131, B3GAT1, SRCIN1, SHLD3, THOC5, NIT2, HOMER1, SERGEF, PLSCR4, CDK9, PPP2CB, MCM2
